GO term: L-tyrosine transmembrane transporter activity
Species: Candidozyma auris
Database: Gene Ontology annotations
Description: Enables the transfer of L-tyrosine from one side of a membrane to the other. L-tyrosine is 2-amino-3-(4-hydroxyphenyl)propanoic acid.
Identifier: GO:0005302
Synonyms: L-tyrosine permease activity
Parent terms: is a aromatic amino acid transmembrane transporter activity; is a L-amino acid transmembrane transporter activity
Aspect: molecular function
Evidence codes: IEA electronic annotation

Genes annotated directly (1):
- B9J08_001929: enables, IEA
